Organism: Homo sapiens
Source: Gene Ontology annotations
Aspect: molecular function
Evidence codes: IDA direct assay; ISS sequence or structural similarity

Genes annotated directly (2):
- GRAMD2A (GRAM domain containing 2A): enables, IDA PMID:29469807
- VAPB (VAMP associated protein B and C): enables, ISS (part of 1-phosphatidyl-1D-myo-inositol 4,5-bisphosphate metabolic process; occurs in endoplasmic reticulum-plasma membrane contact site; has input PITPNM1; directly positively regulates phospholipid transfer activity)

GO term: endoplasmic reticulum-plasma membrane adaptor activity
The binding activity of a molecule that brings together a plasma membrane with an endoplasmic reticulum membrane, via membrane lipid binding, to establish membrane contact sites and mediate exchange and communication.
Identifier: GO:0160214
Parent terms: is a membrane-membrane adaptor activity
